# A1-type glycerophospholipase activity

Organism: Mus musculus
Source: Gene Ontology annotations
Aspect: molecular function
Evidence codes: IEA electronic annotation

A glycerophospholipase activity that cleaves the fatty acid attached to the sn-1 position of the glycerol group of a glycerophospholipid.

Genes annotated directly (1):
- Pla1a (phospholipase A1 member A): enables, IEA

Further genes annotated to more specific terms (34):
- Aspg (asparaginase)
- Plb1 (phospholipase B1)
- Lypla1 (lysophospholipase 1)
- Ddhd2 (DDHD domain containing 2)
- Lipg (lipase G, endothelial type)
- Lypla2 (lysophospholipase 2)
- Cel (carboxyl ester lipase)
- Pnpla7 (patatin-like phospholipase domain containing 7)
- Abhd16b (abhydrolase domain containing 16B)
- Abhd12b (abhydrolase domain containing 12B)
- Lipc (lipase C, hepatic type)
- Pnpla8 (patatin-like phospholipase domain containing 8)
- Pnpla6 (patatin-like phospholipase domain containing 6)
- Gde1 (glycerophosphodiester phosphodiesterase 1)
- Abhd3 (abhydrolase domain containing 3)
- Ddhd1 (DDHD domain containing 1)
- Pla2g4b (phospholipase A2, group IVB (cytosolic))
- Plaat3 (phospholipase A and acyltransferase 3)
- Abhd4 (abhydrolase domain containing 4)
- Pla2g4a (phospholipase A2, group IVA (cytosolic, calcium-dependent))
- Enpp2 (ectonucleotide pyrophosphatase/phosphodiesterase 2)
- Gdpd1 (glycerophosphodiester phosphodiesterase domain containing 1)
- Lpl (lipoprotein lipase)
- Pnlip (pancreatic lipase)
- Pla2g4f (phospholipase A2, group IVF)
- Pla2g4c (phospholipase A2, group IVC (cytosolic, calcium-independent))
- Pnliprp1 (pancreatic lipase related protein 1)
- Abhd12 (abhydrolase domain containing 12)
- Pla2g6 (phospholipase A2, group VI)
- Plaat1 (phospholipase A and acyltransferase 1)
- Plaat5 (phospholipase A and acyltransferase 5)
- Pla2g15 (phospholipase A2, group XV)
- Gdpd3 (glycerophosphodiester phosphodiesterase domain containing 3)
- Pnliprp2 (pancreatic lipase-related protein 2)

Identifier: GO:0140322
Parent terms: is a glycerophospholipase activity; is a carboxylic ester hydrolase activity
Child terms with annotated genes: glycerophospholipid phospholipase A1 activity (19); lysophospholipase A1 activity (22)
